# Electron transfer flavoprotein complex (ETF)

Organism: Drosophila melanogaster
Source: FlyBase gene groups

Members (2):
- Etfb (Electron transfer flavoprotein beta subunit)
- wal (walrus)

Identifier: FBgg0000486
Parent terms: subgroup of Oxidative phosphorylation functional groups (OXPHOS)
